Organism: Homo sapiens
Source: Harmonizome dataset HuGE Navigator Gene-Phenotype Associations
Set type: phenotype
Association: gene-phenotype associations by automated GWAS curation
Measurement: genetic association by text-mining

Genes (71):
CACNB2, ADRB2, PTPN11, C18ORF21, NOS1AP, ADRB1, CAV1, AKAP10, AGTR2, REN, KCNE2, FBN1, CDKN1A, ACE, MEFV, CEP85L, KCNJ2, LMNA, CACNA1C, CASQ2, HFE, AGT, ARHGAP24, KCND3, PLN,
CALU, RYR2, IL6, CYP2C9, MMP3, KCNJ8, BDKRB2, MYH6, ATP1B1, RAF1, MMP1, JUP, VKORC1, TBX5, CACNA2D1, DSC2, DES, DSG2, AGXT2, CTNNA3, NDRG4, AGTR1, ENTREP2, RBM20, KCNE1,
SCN10A, ACE2, RFFL, KCNH2, SLC25A45, RNF207, HRC, CYP4F2, GINS3, KNG1, LIG3, LITAF, DDAH1, ABCB1, EDN1, KCNQ1, SCN5A, GNB3, GJA1, PKP2, CXADR

Gene list: Arrhythmias, Cardiac
